GO term: Delta14-sterol reductase activity
Species: Macaca mulatta
Database: Gene Ontology annotations
Description: Catalysis of the reaction: NADP+ + 4,4-dimethyl-5-alpha-cholesta-8,24-dien-3-beta-ol = NADPH + H+ + 4,4-dimethyl-5-alpha-cholesta-8,14,24-trien-3-beta-ol.
Identifier: GO:0050613
Synonyms: C-14 sterol reductase activity; D14-sterol reductase activity; sterol C-14 reductase activity
Parent terms: is a oxidoreductase activity, acting on the CH-CH group of donors, NAD or NADP as acceptor
Aspect: molecular function
Evidence codes: IBA biological aspect of ancestor; IEA electronic annotation

Genes annotated directly (2):
- LBR (lamin B receptor): enables, IBA; IEA
- TM7SF2 (transmembrane 7 superfamily member 2): enables, IBA; IEA
